Gene set: MP:0009754 enhanced behavioral response to cocaine
Species: Mus musculus
Database: Enrichr library MGI Mammalian Phenotype 2017
Set type: genes associated with a phenotype

Genes (16):
Ppp1r1b, Ppp1r9a, Slc17a8, Ppp1r9b, Cyfip2, Dlg4, Homer1, Oprm1, Clock, Nacc1, Lmo4, Homer2, Gnaz, Per2, Slc6a2, Drd4
